Organism: Mus musculus
Source: Gene Ontology annotations
Aspect: biological process
Evidence codes: IDA direct assay; IEA electronic annotation; IMP mutant phenotype; ISO sequence orthology; ISS sequence or structural similarity

Genes annotated directly (2):
- Samhd1 (SAM domain and HD domain, 1): involved in, IDA PMID:27920203; ISS; IEA; ISO
- Ada (adenosine deaminase): acts upstream of or within, IMP (occurs in spleen) PMID:14607964; IDA PMID:7592575; IMP (occurs in enucleate erythrocyte) PMID:7670465; IMP (occurs in lung) PMID:7670465; 8 more

GO term: dATP catabolic process
The chemical reactions and pathways resulting in the breakdown of dATP, deoxyadenosine triphosphate (2'-deoxyadenosine 5'-triphosphate).
Identifier: GO:0046061
Synonyms: dATP breakdown; dATP catabolism; dATP degradation
Parent terms: is a purine deoxyribonucleotide catabolic process; is a deoxyribonucleoside triphosphate catabolic process; is a purine deoxyribonucleoside triphosphate catabolic process; is a dATP metabolic process
